Organism: Homo sapiens
Source: Enrichr library GeDiPNet 2023
Set type: genes associated with a disease
Resource: http://gedipnet.bicnirrh.res.in/

Genes (39):
- ADSS1 (adenylosuccinate synthase 1)
- AFG3L2 (AFG3 like matrix AAA peptidase subunit 2)
- B2M (beta-2-microglobulin)
- BTNL2 (butyrophilin like 2)
- C4A (complement C4A (Chido/Rodgers blood group))
- CCR1 (C-C motif chemokine receptor 1)
- ERAP1 (endoplasmic reticulum aminopeptidase 1)
- ERCC2 (ERCC excision repair 2, TFIIH core complex helicase subunit)
- ERCC3 (ERCC excision repair 3, TFIIH core complex helicase subunit)
- FAS (Fas cell surface death receptor)
- FOXE3 (forkhead box E3)
- GJB2 (gap junction protein beta 2)
- GSN (gelsolin)
- GTF2E2 (general transcription factor IIE subunit 2)
- GTF2H5 (general transcription factor IIH subunit 5)
- HLA-B (major histocompatibility complex, class I, B)
- HLA-DRB1 (major histocompatibility complex, class II, DR beta 1)
- IARS2 (isoleucyl-tRNA synthetase 2, mitochondrial)
- IL10 (interleukin 10)
- IL12A (interleukin 12A)
- IL12A-AS1 (IL12A antisense RNA 1)
- IL23R (interleukin 23 receptor)
- KLRC4 (killer cell lectin like receptor C4)
- LBR (lamin B receptor)
- LMNA (lamin A/C)
- MAB21L1 (mab-21 like 1)
- MEFV (MEFV innate immunity regulator, pyrin)
- MPLKIP (M-phase specific PLK1 interacting protein)
- NLRP1 (NLR family pyrin domain containing 1)
- NOD2 (nucleotide binding oligomerization domain containing 2)
- RNF113A (ring finger protein 113A)
- RNF125 (ring finger protein 125)
- SCN8A (sodium voltage-gated channel alpha subunit 8)
- SCN9A (sodium voltage-gated channel alpha subunit 9)
- STAT4 (signal transducer and activator of transcription 4)
- TLR4 (toll like receptor 4)
- TUBB6 (tubulin beta 6 class V)
- UBAC2 (UBA domain containing 2)
- ZMPSTE24 (zinc metallopeptidase STE24)

Gene set: Keratoconjunctivitis Sicca
